Gene list: negative regulation of inclusion body assembly
Species: Homo sapiens
Database: Harmonizome dataset GO Biological Process Annotations 2025
Description: Any process that decreases the rate, frequency, or extent of inclusion body assembly. Inclusion body assembly is the aggregation, arrangement and bonding together of a set of components to form an inclusion body. (Gene Ontology, GO_0090084)
Link: http://amigo.geneontology.org/amigo/term/GO:0090084
Set type: biological process
Association: gene-biological process associations from curated gene annotations
Measurement: association by literature curation

Genes (11):
- DNAJB8 (DnaJ heat shock protein family (Hsp40) member B8)
- SACS (sacsin molecular chaperone)
- IFNB1 (interferon beta 1)
- DNAJA4 (DnaJ heat shock protein family (Hsp40) member A4)
- HSPA1B (heat shock protein family A (Hsp70) member 1B)
- DNAJB2 (DnaJ heat shock protein family (Hsp40) member B2)
- HSPA1A (heat shock protein family A (Hsp70) member 1A)
- HSPA2 (heat shock protein family A (Hsp70) member 2)
- DNAJB1 (DnaJ heat shock protein family (Hsp40) member B1)
- DNAJB6 (DnaJ heat shock protein family (Hsp40) member B6)
- SORL1 (sortilin related receptor 1)
